GO term: complement component C1q complex binding
Species: Sus scrofa
Database: Gene Ontology annotations
Description: Binding to a C1q complex, a component of the classical complement cascade.
Identifier: GO:0001849
Parent terms: is a opsonin binding; is a complement binding; is a protein-containing complex binding
Aspect: molecular function
Evidence codes: IBA biological aspect of ancestor; IEA electronic annotation

Genes annotated directly (7):
- CD93 (CD93 molecule): enables, IEA
- PTX3 (pentraxin 3): enables, IBA; IEA
- A0A8W4FJ20: enables, IBA
- LOC396842 (C-reactive protein, pentraxin-related): enables, IBA
- APCS (amyloid P component, serum): enables, IBA; IEA
- MEGF10 (multiple EGF like domains 10): enables, IEA
- CALR (calreticulin): enables, IEA
